# GO0060017 parathyroid gland development

Organism: Homo sapiens
Source: miEAA, miRWalk GO mature

microRNAs (32):
hsa-miR-744-5p, hsa-let-7c, hsa-miR-126-3p, hsa-let-7b-5p, hsa-miR-1180-3p, hsa-miR-204-5p, hsa-miR-103a-3p, hsa-miR-98-5p, hsa-miR-29a-3p, hsa-miR-193b-5p, hsa-miR-107, hsa-miR-484, hsa-miR-32-5p, hsa-miR-1-3p, hsa-miR-132-3p, hsa-miR-101-3p, hsa-miR-23b-3p, hsa-miR-7-5p, hsa-miR-128-3p, hsa-miR-92a-3p, hsa-miR-210-3p, hsa-let-7d-5p, hsa-miR-10a-5p, hsa-let-7c-5p, hsa-miR-425-5p,
hsa-miR-99b-5p, hsa-miR-16-5p, hsa-miR-142-3p, hsa-miR-140-5p, hsa-miR-1296-5p, hsa-miR-151a-5p, hsa-miR-124-3p
